Organism: Homo sapiens
Source: MSigDB 2026.2.Hs, GO molecular function

Members (108):
MMP11, ADAMTS10, PITRM1, ADAM10, TLL1, MMP3, TRABD2B, PAPPA2, MMP17, ZMPSTE24, ADAMTS7, MMP16, ECE2, OMA1, CLCA2, NLN, YME1L1, MMP28, CLCA4, RCE1, TLL2, ADAM12, ADAMTS12, ADAMTS4, LMLN,
TRABD2A, ECE1, MMP24, ADAMTS19, MMP21, ADAMTS16, ADAMDEC1, TMPRSS6, MEP1B, ADAM23, ADAMTS1, MMP26, UQCRC2, ADAM20, MMP25, PMPCB, IDE, ADAM29, MMEL1, MIPEP, SPRTN, ADAMTS2, THOP1, ADAMTS14, ADAMTS5,
ADAM32, MMP9, ADAM30, ADAM7, ADAM17, ADAM21, MMP27, ADAM28, ADAMTS6, PAPPA, ASTL, ADAMTS8, ADAM22, ADAMTS9, ADAMTS13, MMP10, ADAM11, PRSS2, MMP13, MMP7, MMP19, SPG7, ADAM19, NRDC, PHEX,
MMP14, ADAM33, ADAM8, ACE, PMPCA, ADAMTS17, MME, MMP15, KLK7, CLCA1, MMP1, MBTPS2, ADAMTS15, ADAM18, BMP1, ADAM15, ADAMTS18, MEP1A, MMP8, ECEL1, ADAMTS20, MMP12, CIROP, ADAM9, MMP23B,
MMP2, ATP23, ADAM2, AFG3L2, MMP20, YBEY, KEL, ADAMTS3

Set: GOMF_METALLOENDOPEPTIDASE_ACTIVITY
metalloendopeptidase activity
Exact source: GO:0004222
